Structure: aorta endothelium
Species: Mus musculus
Database: Alliance of Genome Resources curated wild-type expression
Identifier: EMAPA:35134
Parent terms: part of aorta
Aspect: anatomical structure

Genes expressed here (11):
- Dab2ip (disabled 2 interacting protein): (TS28, immunohistochemistry) PMID:19033661
- Ehd2 (EH-domain containing 2): (TS28, immunohistochemistry) PMID:31600286
- Fn1 (fibronectin 1): (TS28, immunohistochemistry) PMID:7526952
- Klf4 (Kruppel-like transcription factor 4 (gut)): (TS28, immunohistochemistry) PMID:20439457
- Nos3 (nitric oxide synthase 3, endothelial cell): (TS28, immunohistochemistry) PMID:31600286
- Pecam1 (platelet/endothelial cell adhesion molecule 1): (TS28, immunohistochemistry) PMID:34694145
- Pkd1 (polycystin 1, transient receptor potential channel interacting): (TS28, knock-in reporter) PMID:11593033
- Procr (protein C receptor, endothelial): (TS28, immunohistochemistry) PMID:12195698
- Rras2 (RAS oncogene related 2): (TS28, knock-in reporter) PMID:22535521
- Sco1 (SCO1 cytochrome c oxidase assembly protein): (TS28, immunohistochemistry) PMID:20864674
- Sfrp1 (secreted frizzled-related protein 1): (TS28, RNA in situ) PMID:10640709
